GO term: BBSome
Species: Mus musculus
Database: Gene Ontology annotations
Description: A ciliary protein complex involved in cilium biogenesis. It consists of at least seven Bardet-Biedl syndrome (BBS) proteins and BBIP10. It moves in association with IFT trains through cilia (likely as an IFT-A/B adaptor or cargo), and is required for the integrity of IFT-A and IFT-B.
Identifier: GO:0034464
Synonyms: Bardet-Biedl syndrome complex
Parent terms: is a protein-containing complex; part of cilium
Aspect: cellular component
Evidence codes: IBA biological aspect of ancestor; IDA direct assay; IEA electronic annotation; ISO sequence orthology

Genes annotated directly (8):
- Bbip1 (BBSome interacting protein 1): part of, IEA; IBA; ISO
- Bbs1 (Bardet-Biedl syndrome 1): part of, IDA (part of eye) PMID:20080638; IDA (part of testis) PMID:20080638; IDA (part of testis) PMID:22072986; IDA (part of testis) PMID:22500027; 3 more
- Bbs2 (Bardet-Biedl syndrome 2): part of, IDA PMID:20080638; IDA (part of testis) PMID:22072986; IDA (part of testis) PMID:22500027; IDA PMID:24550735; 3 more
- Bbs4 (Bardet-Biedl syndrome 4): part of, IDA (part of eye) PMID:20080638; IDA (part of testis) PMID:20080638; IDA (part of testis) PMID:22072986; IDA (part of testis) PMID:22500027; 2 more
- Bbs5 (Bardet-Biedl syndrome 5): part of, IDA (part of retina) PMID:20603001; IDA (part of testis) PMID:22072986; IDA PMID:22500027; IDA PMID:24550735; 3 more
- Bbs7 (Bardet-Biedl syndrome 7): part of, IDA (part of eye) PMID:20080638; IDA (part of testis) PMID:20080638; IDA (part of testis) PMID:22072986; IDA (part of testis) PMID:22500027; 4 more
- Bbs9 (Bardet-Biedl syndrome 9): part of, IDA (part of testis) PMID:22072986; IDA (part of testis) PMID:22500027; IDA PMID:24550735; IEA; 2 more
- Ttc8 (tetratricopeptide repeat domain 8): part of, IDA (part of eye) PMID:20080638; IDA (part of testis) PMID:20080638; IDA (part of testis) PMID:22072986; IDA (part of testis) PMID:22500027; 4 more
